melanoma, cutaneous malignant, susceptibility to, 8
Homo sapiens, GenCC gene-disease validity submissions

Identifier: MONDO:0013759

Genes (1):
- MITF (melanocyte inducing transcription factor): moderate (autosomal dominant, Ambry Genetics); strong (autosomal dominant, Labcorp Genetics (formerly Invitae)) PMID:22012259 PMID:22080950; limited (autosomal dominant, G2P) PMID:22012259
